Set: SJSA1_BONE
Species: Homo sapiens
Database: Harmonizome dataset CCLE Cell Line Proteomics
Description: Osteosarcoma cell line (Cancer Cell Line Encyclopedia)
Link: https://depmap.org/portal/cell_line/SJSA1_BONE
Set type: cell line
Association: gene-cell line associations by differential expression of genes across cell lines
Measurement: protein expression by mass spectrometry

Genes (304):
MNT, TRIM23, POLR3GL, RASAL3, TRAPPC10, CTBP1, PHLDA1, BCL2, CTSK, PLK1, JPH2, BLNK, DOK3, RAB2A, SIRT3, GTPBP8, EFHB, CENPP, SAP30, KGD4, GEN1, TICAM1, NDUFB5, CENPB, UBQLN4,
SP140, CCDC120, CDCP1, RBM7, SMARCA2, TMED2, DDX11, HBA1, AK5, L2HGDH, STRBP, HGFAC, SREBF2, TOX4, DEPTOR, COA6, ZC3H8, SMURF2, PAXX, CTDSP1, FRG1, CCDC47, GSTA5, ARFGEF3, BHLHE41,
EFNA5, MRPL54, MUC16, DNAJC12, COX7A2L, CELSR2, TCEA3, MFSD6, HLA-C, TIAL1, TNRC18P2, RSL24D1, ZNF217, CASP9, PLOD3, POLR1C, CTNND2, RBM12, FAM114A2, TPRKB, ARHGAP15, EXOSC8, TSEN2, YWHAH, FLI1,
TSPAN15, PCDHB2, UHRF2, IRAG2, RPL36, GEMIN5, PJA1, DCAKD, TIMM10, EOGT, PRPF40B, SPATS2L, DDX19B, LAMA2, MAD1L1, MTX3, SLC25A25, PURG, RMI2, ALG3, DOCK4, VIM, RANBP3, NSRP1, SCARB2,
APBB1IP, SAMD1, SPRYD4, MCM8, ALDH9A1, PANK1, DUSP4, CEP120, FLII, TXNL4B, NIFK, ACTA2, KRT18, ZNF277, NOSIP, LPCAT2, PIK3CD, PNN, UBE2G2, LAMC2, RALGAPA2, SUCO, SELENOK, ARF6, NOMO2,
ETF1, ETNK1, IL27RA, HAX1, TOMM40, KMO, EIF4H, PMEL, SEC31A, SERINC5, STRN3, ZSCAN18, QTRT1, INTS11, PREP, SIRPA, AIRIM, AZI2, AP1AR, POLE2, AFF3, COX7A2, TLE1, BUB1, UTP23,
MSANTD4, DPY19L3, DAP3, TK1, SNX12, PODXL2, MYO18A, RPL30, IFT22, MAN1A1, PET117, ECPAS, ALOX5, TMA7, ATP5MJ, MRPL14, LSR, PEX7, OXNAD1, NSMCE2, KDELR3, SPRY2, FAM193B, VAMP4, MRRF,
PPIH, RGL2, CTTNBP2NL, ARL2BP, SNX6, PNPLA4, PIMREG, JOSD1, VCL, PHACTR2, VSNL1, RAVER2, COA1, SF3B6, FASTKD5, SCO2, MTSS1, ULBP1, MIS18A, IFI30, SNX2, DPM1, ELF1, CHAF1B, GPI,
SBNO1, EPHX1, ENY2, OGFRL1, PIGO, PLXNB2, TMEM164, SAFB2, CHMP2A, GAPVD1, PWWP2A, NDUFS3, SLC11A2, IPO11, SRCAP, GTF2A2, PON3, AGR2, STRN4, SCFD1, RDH10, RC3H1, SNRNP48, DDR1, NUDT9,
C9orf40, DNAH3, METTL18, PSMB5, GTF3A, CSN1S1, RAB5IF, RPS25, POP1, ACOX1, DNAJC2, PLEC, PTBP3, TBP, LPCAT1, SHTN1, ZNF646, MRPL55, CNBP, PCMT1, INO80, CBX3, CARMIL2, BPNT1, AUTS2,
MRPL17, WAPL, MRPL48, YWHAB, ZDHHC13, C18orf32, NDUFA11, SIAH2, CDT1, TIMM10B, PDLIM7, RFX7, RBM8A, UQCC1, PLEKHF2, PRKDC, CGGBP1, CNP, PSMA5, NSD3, MRPL19, CIT, TPM1, PSG1, U2AF1,
ITGB8, GTF2E2, SDHAF3, PRMT6, SUSD5, RNF130, SCAMP3, PRKD3, ABCC3, STAM2, DNAJC24, EPHB2, FOXJ2, ACAT2, PABPC1, C1RL, NBEAL1, EIF3D, GPR180, AKR1B15, AAK1, BMPR1A, WDR45B, MYO19, RBPJ,
TMEM223, LAD1, DGAT1, KRT12
